Organism: Xenopus tropicalis
Source: Gene Ontology annotations
Aspect: molecular function
Evidence codes: IEA electronic annotation

Genes annotated directly (1):
- mc2r: enables, IEA

GO term: corticotropin receptor activity
Combining with corticotropin to initiate a change in cell activity.
Identifier: GO:0004978
Synonyms: ACTH receptor activity; adrenocorticotropic hormone receptor activity; adrenocorticotropin receptor activity
Parent terms: is a melanocortin receptor activity; is a neuropeptide receptor activity
